# DAPK3

Organism: Homo sapiens
Source: Enrichr library KEA 2015
Set type: substrates of a kinase
Resource: http://amp.pharm.mssm.edu/Enrichr

Genes (14):
- RPL13A (ribosomal protein L13a)
- TP53 (tumor protein p53)
- STX1A (syntaxin 1A)
- CDKN1A (cyclin dependent kinase inhibitor 1A)
- MYL12B (myosin light chain 12B)
- DAPK1 (death associated protein kinase 1)
- CAMKK2 (calcium/calmodulin dependent protein kinase kinase 2)
- MDM2 (MDM2 proto-oncogene)
- MYL9 (myosin light chain 9)
- PPP1R14A (protein phosphatase 1 regulatory inhibitor subunit 14A)
- MYL2 (myosin light chain 2)
- H3C2 (H3 clustered histone 2)
- H3C12 (H3 clustered histone 12)
- DAPK3 (death associated protein kinase 3)
